# hsa-miR-876-5p

Organism: Homo sapiens
Source: Harmonizome dataset TargetScan Predicted Conserved microRNA Targets
Set type: microRNA
Association: target gene-microRNA associations predicted using conserved miRNA seed sequences
Measurement: association by computational motif search

Genes (263):
MAP3K20, CEP97, PHC1, DBN1, EFHC2, NEO1, NXPH4, TRAPPC8, SPAM1, AGBL3, LPP, HKDC1, BEND4, VWDE, PJA1, MICALL1, KLHL6, EME1, SHC4, FAXC, AGL, RRM2B, GRHL1, TBC1D4, CLIP4,
MTF1, HUWE1, CHKA, KRT20, POU6F1, GLE1, SF3B1, RPRD2, AXIN2, TNFSF10, DNAAF6, SHISA9, QKI, ZDHHC20, RNF103-CHMP3, CHMP3, SIK3, CISD2, SSR2, WAC, PRELP, MYL2, ANK1, CLLU1, CEP19,
ZDHHC5, M1AP, CCDC184, NPTN, BICD2, MBNL1, ELAVL1, CRISPLD1, GLYR1, KCNN3, UNC5C, FOXA2, MAGI2, FAF2, REEP3, INHBB, VTA1, CELF3, ACVR2B, ZC3H6, TESK2, SEMA6A, ERLEC1, GLIPR1, JARID2,
RIMKLA, KPNA6, ZNF322, TAF4, SEC62, HSBP1, HMGB3, NEGR1, CDV3, SMAD2, DNAJB12, SGTB, FOXM1, ST8SIA4, TMTC3, LYRM7, GLIS3, TFAP2A, JAZF1, SAMD8, TANC2, PAX6, HOXC13, TOR1B, ZFYVE1,
SLC4A7, KY, RAI14, CUX2, EDAR, ANAPC16, FXR2, GPRC5B, CLDN8, ERC1, RNF207, CBFA2T3, PPP1CB, SOX17, SP2, ABCC4, SELENOT, PTPRE, NLGN3, C8orf58, PHACTR2, DGAT1, TMEM132B, MYCT1, CT62,
ARK2C, C1QTNF2, SREK1, ARRDC3, KIF13B, PDZD2, MCCC2, BECN1, TNIP1, CDC27, SYT6, XKR4, TEAD3, NR1D1, C10orf88, PCDHB5, OGT, CCDC178, ADAMTS4, CTTNBP2NL, NUP153, IVNS1ABP, DPP3, ACVR1B, ADARB2,
SRGAP2, CALM2, SCARB2, ZDHHC21, FBXO33, LRRTM2, OLFML3, KLHDC8A, SHB, TMEM200B, NAP1L1, VPS54, BCL7A, SRGAP1, ARHGEF26, SFT2D3, SCAI, FAM168B, MRPL30, TAF9B, ZFHX2, FGF12, STEAP4, HYCC1, PPFIA3,
SOX12, BAIAP2, OTP, CPEB2, RASAL2, GPR82, HAUS6, SPPL3, RXRA, NDC1, ACSL4, DNAJC27, ESRRB, IRGQ, NWD1, TNPO2, MTDH, NPR3, KLHDC10, GSK3B, MRPL19, IMPACT, UNC5D, RIMBP2, GPR173,
EIF1AX, HNRNPU, ANKH, KDM5A, ZNF652, WIZ, DCC, MTMR3, SPATS2L, AKAP6, ENY2, PAPOLG, AGO1, PHLDA1, GPCPD1, MED1, DCDC2, MTX3, FBXW2, GARRE1, DBT, FMN1, TMEM182, TMEM237, ANKRD13C,
ABI2, HELZ, NLN, ARL3, CREB5, KLHL15, SIK2, CACNG2, MDM4, TMEM242, MAP4, ERBB4, ATXN1, TSHZ2, C2orf72, POU2F1, PTPRD, PGM2L1, ZFHX3, RTKN2, MRPL17, PURB, WBP1L, SMAD5, NFIA,
MAF, PLEKHM3, BBX, EPHA5, TGFBR1, SAP30L, PARVA, KPNA4, SELENON, ONECUT2, IL6R, CTC1, S1PR2

Link: http://www.targetscan.org/cgi-bin/targetscan/vert_70/targetscan.cgi?mirg=hsa-miR-876-5p
